leading strand elongation
Bos taurus, Gene Ontology annotations

The process in which an existing DNA strand is extended continuously in a 5' to 3' direction by activities including the addition of nucleotides to the 3' end of the strand, complementary to an existing template, as part of DNA replication. Leading strand elongation proceeds in the same direction as the replication fork.

Identifier: GO:0006272
Parent terms: is a DNA strand elongation involved in DNA replication
Aspect: biological process
Evidence codes: IBA biological aspect of ancestor

Genes annotated directly (2):
- PCNA (proliferating cell nuclear antigen): involved in, IBA
- POLE3 (DNA polymerase epsilon 3, accessory subunit): involved in, IBA
